# MP_IRIS_SYNECHIA

Organism: Mus musculus
Source: MSigDB 2026.2.Mm, Mammalian Phenotype Ontology

an adhesion (synechia) of the iris to the cornea or lens of the eye that may develop from glaucoma, cataracts, uveitis, or keratitis or as a complication of surgery or trauma to the eye; synechiae may prevent or impede flow of aqueous fluid between the anterior and posterior chambers of the eye, resulting in angle closure glaucoma

Members (45):
Msx2, Adam17, Limk2, Ten1, Myom2, Cpap, Eif3f, Tfap2b, Pax6, Cubn, Bmp4, Pitx2, Ube3b, Chic2, Awat2, Tssk4, Sh3pxd2b, Col4a1, Rab10, Cyp1b1, Sipa1l3, Amotl2, Taco1, Lmx1b, Foxe3,
Abhd11, Tex2, Apmap, Zfp597, Ahsg, Sema3f, Foxc1, Zeb1, Bcar3, Vav2, Sag, Acadsb, Ints15, Itfg2, Stk35, Kcnv1, Lgr4, Foxf2, Ppp1r13l, Frem2

Exact source: MP:0004222
